# normal fatty acid synthase activity

Organism: Schizosaccharomyces pombe
Source: PomBase single-locus phenotype annotations

A molecular function phenotype in which the observed rate of fatty acid synthase activity is normal (i.e. indistinguishable from wild type).

Genes whose perturbation gives this phenotype (1):
- fas2 (fatty acid synthase alpha subunit Fas2): fas2-H201 (amino_acid_mutation, Not assayed or wild type, Enzyme assay data) PMID:11470243; fas2-H265 (amino_acid_mutation, Not assayed or wild type, Enzyme assay data) PMID:11470243; fas2-H518 (amino_acid_mutation, Not assayed or wild type, Enzyme assay data) PMID:11470243

Identifier: FYPO:0000719
Synonyms: normal FAS activity
Parent terms: is a normal catalytic activity
